Organism: Homo sapiens
Source: MSigDB 2026.2.Hs, GO molecular function

Members (30):
RTEL1, NUBPL, PRIM2, LIAS, RSAD1, MOCS1, TYW1, ACO1, POLR3F, TYW1B, NUBP2, METTL17, NUBP1, NFU1, ACO2, SDHB, NDUFV1, DPH2, ETFDH, NDUFS8, EXO5, CDK5RAP1, RSAD2, DPH1, MUTYH,
IREB2, NDUFS7, CDKAL1, NTHL1, ISCA2

Gene set: GOMF_4_IRON_4_SULFUR_CLUSTER_BINDING
4 iron, 4 sulfur cluster binding
Exact source: GO:0051539
